Organism: Macaca mulatta
Source: Gene Ontology annotations
Aspect: biological process
Evidence codes: ISS sequence or structural similarity

Genes annotated directly (1):
- TIMP1 (TIMP metallopeptidase inhibitor 1): involved in, ISS

GO term: negative regulation of endopeptidase activity
Any process that decreases the frequency, rate or extent of endopeptidase activity, the endohydrolysis of peptide bonds within proteins.
Identifier: GO:0010951
Parent terms: is a negative regulation of peptidase activity; is a regulation of endopeptidase activity
